bone marrow endothelial cell line
Homo sapiens, Harmonizome dataset TISSUES Text-mining Tissue Protein Expression Evidence Scores

Set type: tissue
Association: protein-tissue associations from automated text-mining of biomedical literature
Measurement: association by text-mining

Genes (26):
- FICD (FIC domain protein adenylyltransferase)
- PLA2G10 (phospholipase A2 group X)
- CD34 (CD34 molecule)
- HBA1 (hemoglobin subunit alpha 1)
- HBA2 (hemoglobin subunit alpha 2)
- ICAM2 (intercellular adhesion molecule 2)
- PLA2G2A (phospholipase A2 group IIA)
- CXCR5 (C-X-C motif chemokine receptor 5)
- OSM (oncostatin M)
- VWF (von Willebrand factor)
- SPTA1 (spectrin alpha, erythrocytic 1)
- HBG2 (hemoglobin subunit gamma 2)
- CXCR1 (C-X-C motif chemokine receptor 1)
- NQO1 (NAD(P)H quinone dehydrogenase 1)
- CCR6 (C-C motif chemokine receptor 6)
- HBB (hemoglobin subunit beta)
- CCR3 (C-C motif chemokine receptor 3)
- SELL (selectin L)
- CXCR2 (C-X-C motif chemokine receptor 2)
- NOS3 (nitric oxide synthase 3)
- CCL5 (C-C motif chemokine ligand 5)
- CXCR3 (C-X-C motif chemokine receptor 3)
- ACTB (actin beta)
- ACTG1 (actin gamma 1)
- PLA2G1B (phospholipase A2 group IB)
- GJA1 (gap junction protein alpha 1)
